Organism: Homo sapiens
Source: Harmonizome
curated annotations of genes with biological processes

ABCB6, PPOX, RSAD1 (tetrapyrrole biosynthetic process; The chemical reactions and pathways leading to the formation of tetrapyrroles, natural pigments containing four pyrrole rings joined by one-carbon units linking position 2 of one pyrrole ring to position 5 of the next. (Gene Ontology, GO_0033014))
CD22, FKBP1B, ITPR1, PLEK, SLA2, SLC24A4 (negative regulation of calcium-mediated signaling; Any process that stops, prevents, or reduces the frequency, rate or extent of calcium-mediated signaling. (Gene Ontology, GO_0050849))
ADAM7, BNC1, CLEC7A, MAP3K13, SIRT2, TMPRSS12 (positive regulation of cell maturation; Any process that activates or increases the frequency, rate or extent of cell maturation. (Gene Ontology, GO_1903431))
HEPH (intestinal iron absorption)
HLA-E (positive regulation of antibody-dependent cellular cytotoxicity)
ACE, CTSH, ECE1, MMP12 (neuropeptide catabolic process; The chemical reactions and pathways resulting in the breakdown of neuropeptides. Neuropeptides are signaling peptides that travel across a synaptic junction. (Gene Ontology, GO_0010813))
CYP2A13, CYP2A6, CYP2A7, LOC107987479, UGT1A7, UGT1A8 (coumarin metabolic process; The chemical reactions and pathways involving coumarins, compounds derived from the phenylacrylic skeleton of cinnamic acids. (Gene Ontology, GO_0009804))
NT5C2 (purine deoxyribonucleotide metabolic process; The chemical reactions and pathways involving purine deoxyribonucleotide, a compound consisting of deoxyribonucleoside (a purine base linked to a deoxyribose sugar) esterified with a phosphate group at either the 3' or 5'-hydroxyl group of the sugar. (Gene Ontology, GO_0009151))
LRP5, MAP4K2, TKTL1 (glucose catabolic process; The chemical reactions and pathways resulting in the breakdown of glucose, the aldohexose gluco-hexose. (Gene Ontology, GO_0006007))
MYMK (regulation of skeletal muscle hypertrophy)
LCT (lactose catabolic process)
GREM1 (regulation of bone trabecula formation; Any process that modulates the frequency, rate or extent of bone trabecula formation. (Gene Ontology, GO_1900154))
SLC32A1, SLC6A14 (beta-alanine transport)
AGER, APP, ATP1A2, PDE4D (negative regulation of blood circulation; Any process that stops, prevents or reduces the frequency, rate or extent of blood circulation. (Gene Ontology, GO_1903523))
NEMP1 (enucleate erythrocyte maturation)
GHRL (cortisol secretion; The regulated release of cortisol, a steroid hormone that in humans is the major circulating hormone of the cortex, or outer layer, of the adrenal gland. (Gene Ontology, GO_0043400))
SLC26A6 (formate transport; The directed movement of formate into, out of or within a cell, or between cells, by means of some agent such as a transporter or pore. (Gene Ontology, GO_0015724))
ABCB6 (heme B biosynthetic process)
CST3, GLMN, ITGB1, VSIR (regulation of collagen catabolic process; Any process that modulates the rate, frequency or extent of collagen catabolism. Collagen catabolism is the proteolytic chemical reactions and pathways resulting in the breakdown of collagen in the extracellular matrix. (Gene Ontology, GO_0010710))
CDH15 (negative regulation of hair follicle maturation; Any process that stops, prevents, or reduces the frequency, rate or extent of hair follicle maturation. (Gene Ontology, GO_0048817))
FLNA, HDAC6, SIRT2 (tubulin deacetylation; The removal of an acetyl group from tubulin. An acetyl group is CH3CO-, derived from acetic [ethanoic] acid. (Gene Ontology, GO_0090042))
DCANP1, NEUROG1, TIFAB (negative regulation of saliva secretion)
PRDM1, TGFBR2, ZNF683 (regulation of NK T cell differentiation; Any process that modulates the frequency, rate or extent of natural killer T cell differentiation. (Gene Ontology, GO_0051136))
POTEF (positive regulation of norepinephrine uptake)
APOH, CD36, CETP, MTTP (acylglycerol transport; The directed movement of an acylglycerol into, out of or within a cell, or between cells, by means of some agent such as a transporter or pore. An acylglycerol is any mono-, di- or triester of glycerol with (one or more) fatty acids. (Gene Ontology, GO_0034196))
INHBA, INHBB (regulation of ovulation; Any process that modulates the frequency, rate or extent of ovulation, the release of a mature ovum/oocyte from an ovary. (Gene Ontology, GO_0060278))
XPOT (tRNA re-export from nucleus)
CRY1, CRY2 (blue light signaling pathway; The series of molecular signals initiated upon sensing of blue light by photoreceptor molecule, at a wavelength between 400nm and 470nm. (Gene Ontology, GO_0009785))
PLPBP (vitamin B6 metabolic process; The chemical reactions and pathways involving any of the vitamin B6 compounds: pyridoxal, pyridoxamine and pyridoxine and the active form, pyridoxal phosphate. (Gene Ontology, GO_0042816))
OSR1, WT1 (posterior mesonephric tubule development; The progression of the posterior mesonephric tubule over time, from its initial formation to the mature structure. The posterior mesonephric tubule is an epithelial tube that is part of the mesonephros. (Gene Ontology, GO_0072166))

Collection: GO Biological Process Annotations 2025
